Organism: Danio rerio
Source: Gene Ontology annotations
Aspect: biological process
Evidence codes: IBA biological aspect of ancestor; IEA electronic annotation; IMP mutant phenotype

Genes annotated directly (10):
- cmn (calymmin): acts upstream of or within, IMP PMID:28835471
- gdf6a (growth differentiation factor 6a): acts upstream of or within, IMP PMID:19129173
- hdac1 (histone deacetylase 1): acts upstream of or within, IMP PMID:23667588
- itpr3 (inositol 1,4,5-trisphosphate receptor, type 3): acts upstream of or within, IMP PMID:28835471
- kat6a (lysine acetyltransferase 6A): acts upstream of or within, IMP PMID:16774997
- nsd2 (nuclear receptor binding SET domain protein 2): acts upstream of or within, IMP PMID:20946879
- pax1b (paired box 1b): acts upstream of or within, IMP PMID:24463529
- sulf2a (sulfatase 2a): involved in, IEA
- sulf2b (sulfatase 2b): involved in, IEA
- ucmab (upper zone of growth plate and cartilage matrix associated b): acts upstream of or within, IMP PMID:21839171 | involved in, IBA

Genes annotated directly: involved in, IBA (8):
dlx1a dlx2a dlx2b dlx3b dlx4a dlx4b dlx5a dlx6a

Further genes annotated to more specific terms (142):
- adarb1a (adenosine deaminase RNA specific B1a)
- alcama (activated leukocyte cell adhesion molecule a)
- alx1 (ALX homeobox 1)
- alx3 (ALX homeobox 3)
- bcl9 (BCL9 transcription coactivator)
- bicra (BRD4 interacting chromatin remodeling complex associated protein)
- caspa (caspase a)
- chd5 (chromodomain helicase DNA binding protein 5)
- chd7 (chromodomain helicase DNA binding protein 7)
- cnbpa (CCHC-type zinc finger, nucleic acid binding protein a)
- crispld2 (cysteine rich secretory protein LCCL domain containing 2)
- cyp26b1 (cytochrome P450 family 26 subfamily B member 1)
- dcaf7 (ddb1 and cul4 associated factor 7)
- disp1 (dispatched RND transporter family member 1)
- ece1 (endothelin converting enzyme 1)
- edaradd (EDAR associated via death domain)
- ednrab (endothelin receptor type Ab)
- egr1 (early growth response 1)
- eif3ea (eukaryotic translation initiation factor 3, subunit E, a)
- ep300b (EP300 lysine acetyltransferase b)
- erbb3b (erb-b2 receptor tyrosine kinase 3b)
- esr1 (estrogen receptor 1)
- esr2b (estrogen receptor 2b)
- evx1 (even-skipped homeobox 1)
- fam20b (FAM20B glycosaminoglycan xylosylkinase)
- fam50a (family with sequence similarity 50 member A)
- fgf3 (fibroblast growth factor 3)
- fgf8a (fibroblast growth factor 8a)
- fn1a (fibronectin 1a)
- foxe1 (forkhead box E1)
- fras1 (Fraser extracellular matrix complex subunit 1)
- fsta (follistatin a)
- gata3 (GATA binding protein 3)
- gfpt1 (glutamine--fructose-6-phosphate transaminase 1)
- gja1b (gap junction protein alpha 1b)
- gnptab (N-acetylglucosamine-1-phosphate transferase subunits alpha and beta)
- gper1 (G protein-coupled estrogen receptor 1)
- grhl3 (grainyhead like transcription factor 3)
- gria2a (glutamate ionotropic receptor AMPA type subunit 2a)
- hacl2 (2-hydroxyacyl-CoA lyase 2)
- hand2 (heart and neural crest derivatives expressed 2)
- hcfc1b (host cell factor C1b)
- hdac4 (histone deacetylase 4)
- hmgcrb (3-hydroxy-3-methylglutaryl-CoA reductase b)
- hmgcs1 (3-hydroxy-3-methylglutaryl-CoA synthase 1 (soluble))
- hoxa11a (homeobox A11a)
- hoxa11b (homeobox A11b)
- hoxa3a (homeobox A3a)
- hoxa4a (homeobox A4a)
- hoxa9a (homeobox A9a)
- hoxa9b (homeobox A9b)
- hoxb3a (homeobox B3a)
- hoxb4a (homeobox B4a)
- hoxb9a (homeobox B9a)
- hoxc11a (homeobox C11a)
- hoxc3a (homeobox C3a)
- hoxc4a (homeobox C4a)
- hoxc9a (homeobox C9a)
- hoxd11a (homeobox D11a)
- hoxd3a (homeobox D3a)
- hoxd4a (homeobox D4a)
- hoxd9a (homeobox D9a)
- htt (huntingtin)
- irf6 (interferon regulatory factor 6)
- irx5a (iroquois homeobox 5a)
- itga8 (integrin subunit alpha 8)
- kdm2bb (lysine demethylase 2B b)
- kdm6a (lysine demethylase 6A)
- kmt2d (lysine methyltransferase 2D)
- kras (KRas proto-oncogene, GTPase)
- leo1 (LEO1 component of Paf1/RNA polymerase II complex)
- lrp5 (low density lipoprotein receptor-related protein 5)
- mab21l2 (mab-21-like 2)
- macc1 (MET transcriptional regulator MACC1)
- med12 (mediator complex subunit 12)
- med14 (mediator complex subunit 14)
- meis1b (Meis homeobox 1 b)
- meis2a (Meis homeobox 2a)
- mia2 (MIA SH3 domain ER export factor 2)
- mia3 (MIA SH3 domain ER export factor 3)
- mmachc (metabolism of cobalamin associated C)
- msx1b (muscle segment homeobox 1b)
- nbas (NBAS subunit of NRZ tethering complex)
- ndnf (neuron-derived neurotrophic factor)
- nipbla (NIPBL cohesin loading factor a)
- nipblb (NIPBL cohesin loading factor b)
- nkx2-5 (NK2 homeobox 5)
- nkx3-2 (NK3 homeobox 2)
- nog3 (noggin 3)
- nr1h3 (nuclear receptor subfamily 1, group H, member 3)
- ocrl (OCRL inositol polyphosphate-5-phosphatase)
- pak1 (p21 protein (Cdc42/Rac)-activated kinase 1)
- pard3aa (par-3 family cell polarity regulator alpha, a)
- pard3ab (par-3 family cell polarity regulator alpha, b)
- pdgfra (platelet-derived growth factor receptor, alpha polypeptide)
- pdgfrb (platelet-derived growth factor receptor, beta polypeptide)
- phf8 (PHD finger protein 8)
- pitx2 (paired-like homeodomain 2)
- pkdccb (protein kinase domain containing, cytoplasmic b)
- pkn2a (protein kinase N2a)
- plcb3 (phospholipase C, beta 3 (phosphatidylinositol-specific))
- pls3 (plastin 3 (T isoform))
- plxna3 (plexin A3)
- polr1a (RNA polymerase I subunit A)
- polr1d (RNA polymerase I and III subunit D)
- ponzr1 (plac8 onzin related protein 1)
- prdm5 (PR domain containing 5)
- pygo2 (pygopus homolog 2 (Drosophila))
- rad21a (RAD21 cohesin complex component a)
- rap1ab (RAP1A, member of RAS oncogene family b)
- rap1b (RAP1B, member of RAS oncogene family)
- rbck1 (RanBP-type and C3HC4-type zinc finger containing 1)
- rbm24a (RNA binding motif protein 24a)
- rbm24b (RNA binding motif protein 24b)
- rnf2 (ring finger protein 2)
- rpl13 (ribosomal protein L13)
- runx3 (RUNX family transcription factor 3)
- s1pr2 (sphingosine-1-phosphate receptor 2)
- scfd1 (sec1 family domain containing 1)
- sec23a (Sec23 homolog A, coat complex II component)
- sec23b (SEC23 homolog B, coat complex II component)
- sec24d (SEC24 homolog D, COPII coat complex component)
- sema3d (sema domain, immunoglobulin domain (Ig), short basic domain, secreted, (semaphorin) 3D)
- sharpin (SHANK-associated RH domain interacting protein)
- shha (sonic hedgehog signaling molecule a)
- shhb (sonic hedgehog signaling molecule b)
- shrprbck1r (sharpin and rbck1 related)
- smchd1 (structural maintenance of chromosomes flexible hinge domain containing 1)
- smo (smoothened, frizzled class receptor)
- smoc2 (SPARC related modular calcium binding 2)
- sphk2 (sphingosine kinase 2)
- spns2 (SPNS lysolipid transporter 2, sphingosine-1-phosphate)
- tbx1 (T-box transcription factor 1)
- tfap2a (transcription factor AP-2 alpha)
- tln1 (talin 1)
- tshz2 (teashirt zinc finger homeobox 2)
- vdrb (vitamin D receptor b)
- wars1 (tryptophanyl-tRNA synthetase 1)
- wls (Wnt ligand secretion mediator)
- wnt16 (wingless-type MMTV integration site family, member 16)
- wnt4 (wingless-type MMTV integration site family, member 4)
- wnt5b (wingless-type MMTV integration site family, member 5b)

GO term: embryonic skeletal system development
The process, occurring during the embryonic phase, whose specific outcome is the progression of the skeleton over time, from its formation to the mature structure.
Identifier: GO:0048706
Synonyms: embryonic skeletal development
Parent terms: is a skeletal system development; part of chordate embryonic development
Child terms with annotated genes: embryonic skeletal system morphogenesis (146); embryonic skeletal joint development (11)
